# Calciphylaxis

Organism: Homo sapiens
Source: Harmonizome dataset DisGeNET Gene-Disease Associations
Set type: disease
Association: gene-disease associations curated from genetic association studies
Measurement: genetic association by data aggregation from genome-wide association and other genetic association studies

Genes (10):
ACP3, F10, FGF23, GARS1, MGP, NT5E, PTH, RUNX2, SMAD1, VDR

Link: https://www.disgenet.org/browser/0/1/0/C0006666
